Compound: PD226388
Species: Homo sapiens
Database: Probes & Drugs

Targets (11):
- MEN1 (menin 1): biochemical pActivity 4.47
- RORC (RAR related orphan receptor C): biochemical pActivity 4.9
- PTPN11 (protein tyrosine phosphatase non-receptor type 11): biochemical pActivity 4.8
- CASP1 (caspase 1): biochemical pActivity 4.5
- TGR: biochemical pActivity 4.6
- KMT2A (lysine methyltransferase 2A): biochemical pActivity 4.47
- ALDH1A1 (aldehyde dehydrogenase 1 family member A1): biochemical pActivity 4.55
- MAPT (microtubule associated protein tau): biochemical pActivity 4.5
- FBXO3 (F-box protein 3): biochemical pActivity 4.75
- ALOX15 (arachidonate 15-lipoxygenase): biochemical pActivity 5.5
- HSD17B10 (hydroxysteroid 17-beta dehydrogenase 10): biochemical pActivity 4.5
